Organism: Mus musculus (genes given as human orthologs)
Source: Harmonizome dataset ChEA Transcription Factor Targets 2022
Set type: transcription factor
Association: target gene-transcription factor associations from low-throughput or high-throughput transcription factor functional studies
Measurement: association by data aggregation

Genes (1000):
AARS2, ABCB10, ABCC5, ABCD4, ABCE1, ABCF3, ABHD14A, ABHD6, ABHD8, ABLIM1, ABR, ABRA, ACAD8, ACADSB, ACADVL, ACAT1, ACBD4, ACBD5, ACBD6, ACIN1, ACP6, ACTC1, ACTR3, ACTR6, ACTR8,
ACYP2, ADAM15, ADAMTS10, ADAMTS5, ADCK1, ADD1, ADD2, ADORA1, ADPRHL1, AFF1, AFMID, AGA, AGTRAP, AHNAK, AIP, AK1, AK2, AKT2, ALAD, ALDH4A1, ALDH9A1, ALG11, ALG14, ALMS1, ALS2,
AMDHD2, AMPD2, ANAPC2, ANGEL2, ANKRD12, ANXA5, AOX1, AP1M1, APAF1, APEX1, APH1B, APOBEC2, ARHGAP1, ARHGAP12, ARHGAP18, ARHGEF10, ARHGEF19, ARID5B, ARL15, ARL4A, ARL6IP5, ARMC6, ARMC7, ASPSCR1, ASS1,
ATF2, ATF4, ATF7, ATG5, ATG7, ATG9B, ATP10A, ATP10D, ATP6V0C, ATP6V0E2, ATP6V1B2, ATP6V1E1, AXL, B9D2, BAD, BAK1, BANF1, BAZ2A, BBS2, BBS9, BCAS2, BCKDHA, BCL2L12, BICD1, BIRC6,
BLOC1S2, BLOC1S3, BOLA3, BRD4, BSG, BST2, BTBD10, BTD, BUB1B, BUD31, BYSL, CAB39L, CAV1, CAV3, CBLL1, CBR4, CBX5, CCDC138, CCDC142, CCDC15, CCDC86, CCDC87, CCDC88C, CCDC97, CCNB2,
CCNDBP1, CCNG2, CCRL2, CCT2, CCT5, CCT6A, CCT6B, CD151, CD274, CD47, CDC25A, CDC6, CDCA8, CDK5RAP1, CDKN1B, CEP63, CHCHD2, CHCHD6, CHD9, CHEK1, CHURC1, CIAO1, CISD1, CITED2, CKMT2,
CKS1B, CLIC1, CLPTM1L, CLTA, CLU, COG5, COIL, COLEC12, COMMD7, COMTD1, COPS4, COQ10B, COQ7, COQ9, COX4I1, COX6A2, CRBN, CRCP, CREB1, CREBL2, CREG1, CRIPT, CRY2, CRYAB, CSAD,
CSNK2B, CST6, CSTB, CSTF2T, CTDSPL2, CTSA, CTSF, CTTNBP2NL, CUEDC2, CUTC, CXCR4, CYB561D1, CYFIP1, DAD1, DARS2, DBNDD2, DCTN6, DDOST, DDX10, DDX17, DDX18, DDX19A, DDX42, DDX5, DDX54,
DDX59, DEF8, DENND4B, DEXI, DGKA, DHFR, DHODH, DHRS1, DHRS4, DHX15, DHX38, DHX40, DIXDC1, DMAP1, DMTF1, DNAJB9, DNAJC10, DNAJC12, DNAJC14, DNAJC17, DNAJC18, DNAJC4, DPAGT1, DPH3, DPM3,
DRC2, DSTN, DTD1, DTWD1, DTX3L, DTYMK, DUSP12, E2F7, ECH1, ECT2, EDEM1, EDEM2, EED, EEF1A2, EEF1G, EEF2, EIF2AK2, EIF2AK4, EIF2S2, EIF3D, EIF3K, EIF3M, EIF5B, ELP2, EME2,
EML1, ENSA, EPB41L5, EPHA3, EPHA4, EPHX1, ERAL1, ERCC3, ESD, ESR2, ESRRG, ETFB, ETV4, EXOC3, EXOC7, EXOSC3, EXOSC4, EXOSC5, EXOSC7, EXT2, EXTL2, EZH2, FANCI, FARSA, FARSB,
FASTK, FBL, FBXL13, FBXL18, FBXL6, FBXL8, FBXO4, FBXO9, FCF1, FECH, FEM1C, FGFR1, FILIP1, FIS1, FKBP15, FNBP4, FNTB, FOXE1, FOXRED1, FRG1, FRMD4A, FRRS1, FRYL, FUZ, FXN,
FYRD1, FZD8, GABPB1, GAK, GALNT11, GALT, GART, GAS2, GATA5, GCC1, GCHFR, GDF15, GDF6, GDPD1, GEMIN6, GGCX, GGPS1, GINS3, GM2A, GMFB, GMPR2, GMPS, GNAI3, GNG2, GNL3,
GOLGA7, GOLIM4, GPA33, GPAA1, GPATCH3, GPATCH4, GPR107, GPR108, GPR88, GPT2, GPX4, GRB2, GSS, GSTM1, GSTO1, GSTP1, GTF2E1, GTF3C2, GTPBP6, GUSB, HADHA, HADHB, HAND2, HCRT, HCRTR1,
HDAC10, HEATR1, HERC1, HIGD2A, HIRA, HLTF, HMBOX1, HMGCL, HOMER1, HOOK2, HSDL2, HSP90AB1, HSP90B2P, HTRA1, HTRA2, IDI1, IER5, IFRD2, IFT122, IFT140, IFT56, IK, IL15, IL15RA, IL17D,
IL6, ILF2, IMMT, ING1, INPP5B, INSR, INTS3, IPO11, IPO8, IQGAP3, IRGQ, ITFG2, ITGA1, ITGA2B, IVD, JMJD1C, JMJD4, KATNAL2, KAZALD1, KBTBD7, KCNAB3, KIF15, KLF13, KLF3, KLF6,
KLF7, KLHL18, KLHL9, KLRG2, KPTN, KRR1, L3MBTL2, LACTB2, LARP4, LARP7, LCORL, LDB3, LDHA, LDLR, LEO1, LGALS8, LGALS9, LIAS, LIG4, LIN37, LIPT1, LMNA, LRCH1, LRPAP1, LRPPRC,
LRRC27, LRRCC1, LSM2, LSM5, LSS, LYAR, LYRM1, LYRM7, MAD1L1, MAD2L1BP, MAGI1, MAN1B1, MAP3K8, MAPK9, MAPKAP1, MAPKAPK3, MAT2B, MBOAT2, MCCC2, MCFD2, MCL1, MCM2, MCM7, MDC1, MED28,
MED31, MED7, MEGF9, METTL3, METTL8, MFN1, MGAM, MITD1, MLLT3, MMACHC, MMS19, MNAT1, MNS1, MOCS2, MOGAT1, MON1A, MON1B, MPHOSPH10, MPI, MPV17L, MPZ, MRPL27, MRPL36, MRPL44, MRPS15,
MRPS27, MRRF, MTFMT, MTHFR, MTRF1, MUS81, MXI1, MYBBP1A, MYG1, MYH10, MYL1, MYL4, MYNN, MYO18A, NADSYN1, NAGK, NAGLU, NAPG, NARF, NAT10, NCAPD3, NCOA4, NDUFA12, NDUFA5, NDUFA7,
NDUFB8, NDUFC1, NEDD4L, NEK1, NEURL2, NFE2L1, NFE2L2, NFS1, NFYB, NICN1, NISCH, NKTR, NKX2-1, NME3, NMNAT3, NOL6, NOL8, NOLC1, NOSIP, NOVA2, NQO2, NR2C2, NRM, NSL1, NSMCE1,
NSUN4, NSUN5, NUBP2, NUCB1, NUDT14, NUDT19, NUDT5, NUDT6, NUMBL, NXT1, OAT, OBSL1, OCEL1, OGDH, OGFOD1, OGG1, ORMDL3, OS9, OSGEPL1, OSTF1, OTUD6B, OXA1L, OXSM, PA2G4, PACSIN3,
PAFAH2, PALB2, PARD6A, PARN, PARP2, PAX3, PBXIP1, PCDH7, PCID2, PCMTD1, PCMTD2, PDCD2, PDCL, PDE2A, PDE4B, PDE4DIP, PDIA5, PDSS1, PECR, PEF1, PER1, PEX1, PEX3, PEX7, PFAS,
PFDN2, PFDN5, PFKFB2, PFN4, PHF5A, PHKB, PHKG1, PHLDB3, PIGL, PIGY, PIH1D2, PIK3C3, PIM1, PITRM1, PKD2L2, PKIG, PLEKHA2, PLEKHA4, PLEKHA7, PMS2, PNKD, PNPLA3, PNPO, PNPT1, POLDIP3,
POLH, POLI, POLM, POLR1E, POLR2A, POLR2F, POLR2G, POLR2I, POLR3G, POLR3GL, POLR3H, POMGNT1, PON3, POP1, PPFIA1, PPP1R11, PPP1R7, PPP2R5C, PPP6C, PPT1, PRDM9, PRDX2, PRDX6, PRIM1, PRIM2,
PRKAB2, PRKCE, PRKCSH, PRMT1, PRMT2, PRPF38A, PRPF4, PRPF6, PRSS36, PSMB5, PSMC5, PSMD2, PSMD7, PSMD8, PSMF1, PSMG3, PTCD1, PTCD3, PTDSS1, PTPN21, PTRH2, PYCR2, PYROXD1, QRICH1, QSOX2,
RAB11B, RAB13, RAB1B, RAB23, RAB27A, RAB30, RAB33B, RABIF, RAD18, RAD51, RAD51C, RAD9B, RAF1, RANBP10, RARB, RASA4, RASAL2, RASGRP3, RASL10B, RASL11A, RBBP9, RBM15, RBM19, RBM4, RBM43,
RCL1, RCN2, REXO2, RFC3, RFESD, RFX5, RGS6, RHOF, RILP, RIOK2, RNASEH1, RNASEL, RND1, RND2, RNF122, RNF13, RNF168, RNF185, RPL26, RPL37A, RPL7L1, RPL9, RPLP2, RPP14, RPP30,
RPS3A, RPS6KC1, RPUSD2, RPUSD3, RRAS2, RRM2B, RRP12, RRP15, RRP1B, RSL1D1, RSRC1, RSU1, RTN3, RTN4IP1, RUFY1, SAAL1, SAC3D1, SAMD5, SAMHD1, SARDH, SARS2, SCAMP2, SCAMP3, SCAMP4, SCFD2,
SCOC, SCPEP1, SCRN2, SDAD1, SDCCAG8, SDHA, SEC13, SEC22A, SEC24C, SEC61A1, SEMA3A, SEMA3G, SENP8, SEPTIN9, SERAC1, SERF2, SERINC1, SERINC3, SERPINB9, SESN1, SETD6, SETMAR, SETX, SF3B2, SF3B5,
SFI1, SFXN4, SFXN5, SGMS1, SH3YL1, SHMT1, SHPRH, SIAE, SIDT1, SIRT6, SLC12A6, SLC12A7, SLC15A4, SLC16A5, SLC1A4, SLC20A1, SLC25A20, SLC25A26, SLC25A32, SLC25A37, SLC27A1, SLC27A3, SLC29A3, SLC2A6, SLC2A9,
SLC31A1, SLC33A1, SLC35B2, SLC35B3, SLC39A9, SLC3A2, SLC41A1, SLC43A2, SLC46A3, SLC67A2, SLC8A1, SLIRP, SMARCA2, SMC6, SMG6, SMPD1, SMPD2, SMPDL3B, SMYD1, SMYD3, SMYD4, SNAPC1, SNAPC2, SNRPA, SNUPN,
SNX11, SNX16, SNX17, SNX21, SNX27, SORL1, SPAG7, SPATS1, SPATS2, SPCS3, SPR, SRCAP, SREBF1, SRP14, SRP72, SRPK2, SRPRB, SRR, SRXN1, ST6GALNAC4, STAG1, STAT2, STAT3, STAT6, STEAP2,
STK11IP, STK36, STOM, STOML1, STX17, STX8, STXBP2, SUCLG1, SUFU, SUMF1, SUMO3, SURF1, SYNE1, SYNJ2, TACC3, TAF6L, TAF8, TAPBP, TAS1R1, TASP1, TATDN1, TBC1D13, TBC1D17, TBC1D23, TBCCD1,
TBCE, TBL3, TCF25, TCTN2, TEX10, TFB1M, TFB2M, TFDP1, TFDP2, TFPT, TGDS, TGOLN2, THTPA, TIMM44, TJP2, TM9SF4, TMCO6, TMED10, TMEM101, TMEM109, TMEM11, TMEM115, TMEM116, TMEM128, TMEM135,
TMEM14C, TMEM160, TMEM168, TMEM176A, TMEM183A, TMEM33, TMEM38B, TMEM43, TMEM60, TMEM67, TMEM70, TMEM87A, TMEM9, TNFAIP1, TNFRSF12A, TNNT2, TOE1, TOMM7, TOP1, TOP1MT, TOP3A, TOP3B, TOR1AIP2, TOR2A, TPH1,
TPMT, TPP1, TPR, TPRKB, TRA2A, TRAF5, TRAPPC2L, TRAPPC6A, TRIM28, TRIM36, TRIM39, TRIM41, TRIM55, TRIM72, TRIOBP, TROAP, TSEN54, TSFM, TSGA10, TSNAXIP1, TSPAN12, TSPYL5, TSSC4, TTC1, TTC27,
TTC32, TTLL5, TTN, TUBA1C, TUBGCP5, TULP3, TUSC3, TUT1, TXNDC17, TXNDC9, TXNL1, TXNRD1, TYK2, TYW2, UBAP1, UBE2D1, UBE2D3, UBE2L6, UBE2S, UBE4A, UBE4B, UBFD1, UBIAD1, UBP1, UCP2,
UNC50, UROD, UROS, USP14, USP39, USP4, USP48, USP8, UTP18, UTRN, VCPIP1, VKORC1, VPS33A, VPS41, VPS4B, VPS52, VRK3, WDR33, WDR55, WDR6, WDR73, WDR74, WNT10A, WNT11, WRN,
WSB2, WWTR1, XRCC6, XRN1, XYLB, ZC3H11A, ZC3H12A, ZC3H8, ZCCHC17, ZCCHC9, ZDHHC17, ZFP1, ZFP14, ZFP28, ZFP90, ZFYVE19, ZKSCAN1, ZMAT5, ZMYM1, ZNF177, ZNHIT2, ZRANB3, ZSCAN21, ZSCAN22, ZSWIM1

Set: SRF-21415370-HL-1-MOUSE
Study: PMID:21415370
